Organism: Caenorhabditis elegans
Source: Gene Ontology annotations
Aspect: biological process
Evidence codes: IBA biological aspect of ancestor

Genes annotated directly (1):
- lig-1 (DNA ligase 1): involved in, IBA

GO term: Okazaki fragment processing involved in mitotic DNA replication
Any DNA replication, Okazaki fragment processing that is involved in mitotic cell cycle DNA replication.
Identifier: GO:1903461
Synonyms: DNA replication, Okazaki fragment processing involved in DNA replication involved in S phase involved in mitotic cell cycle; DNA replication, Okazaki fragment processing involved in DNA replication involved in S-phase involved in mitotic cell cycle; DNA replication, Okazaki fragment processing involved in mitotic nuclear cell cycle DNA replication
Parent terms: is a DNA replication, Okazaki fragment processing; is a mitotic cell cycle process; part of mitotic DNA replication
